Organism: Canis lupus familiaris
Source: Gene Ontology annotations
Aspect: biological process
Evidence codes: IEA electronic annotation

Genes annotated directly (2):
- SYT4 (synaptotagmin 4): involved in, IEA
- SYT11 (synaptotagmin 11): involved in, IEA

Further genes annotated to more specific terms (53):
- ADRA2A (adrenoceptor alpha 2A)
- ADTRP (androgen dependent TFPI regulating protein)
- ANXA1 (annexin A1)
- APOE (apolipoprotein E)
- CBARP (CACN subunit beta associated regulatory protein)
- CCR2 (C-C motif chemokine receptor 2)
- CD200 (CD200 molecule)
- CHGA (chromogranin A)
- CRH (corticotropin releasing hormone)
- CRHBP (corticotropin releasing hormone binding protein)
- CRY1 (cryptochrome circadian regulator 1)
- CRY2 (cryptochrome circadian regulator 2)
- DPH3 (diphthamide biosynthesis 3)
- DRD2 (dopamine receptor D2)
- DRD3 (dopamine receptor D3)
- DRD4 (dopamine receptor D4)
- ERP29 (endoplasmic reticulum protein 29)
- F2R (coagulation factor II thrombin receptor)
- FAM3D (FAM3 metabolism regulating signaling molecule D)
- FFAR4 (free fatty acid receptor 4)
- GHRL (ghrelin and obestatin prepropeptide)
- GJA1 (gap junction protein alpha 1)
- HTR1B (5-hydroxytryptamine receptor 1B)
- IL1RAPL1 (interleukin 1 receptor accessory protein like 1)
- INHBB (inhibin subunit beta B)
- INS (insulin)
- IRS1 (insulin receptor substrate 1)
- KCNB1 (potassium voltage-gated channel subfamily B member 1)
- KCNJ11 (potassium inwardly rectifying channel subfamily J member 11)
- KCNK9 (potassium two pore domain channel subfamily K member 9)
- KLF7 (KLF transcription factor 7)
- LEP (leptin)
- NOTCH1 (notch receptor 1)
- NPVF (neuropeptide VF precursor)
- OPRM1 (opioid receptor mu 1)
- PDE1C (phosphodiesterase 1C)
- PIM3 (Pim-3 proto-oncogene, serine/threonine kinase)
- PNKD (PNKD metallo-beta-lactamase domain containing)
- PRKN (parkin RBR E3 ubiquitin protein ligase)
- RAB11FIP3 (RAB11 family interacting protein 3)
- RAB33B (RAB33B, member RAS oncogene family)
- RAP1A (RAP1A, member of RAS oncogene family)
- RHBDF1 (rhomboid 5 homolog 1)
- RHBDF2 (rhomboid 5 homolog 2)
- RSAD2 (radical S-adenosyl methionine domain containing 2)
- SERGEF (secretion regulating guanine nucleotide exchange factor)
- SIRT4 (sirtuin 4)
- SNCA (synuclein alpha)
- SPI1 (Spi-1 proto-oncogene)
- SRRM3 (serine/arginine repetitive matrix 3)
- STXBP3 (syntaxin binding protein 3)
- TNFRSF1B (TNF receptor superfamily member 1B)
- TRH (thyrotropin releasing hormone)

GO term: negative regulation of secretion by cell
Any process that stops, prevents or reduces the frequency, rate or extent of secretion by cell.
Identifier: GO:1903531
Synonyms: down regulation of cellular secretion; down regulation of secretion by cell; down-regulation of cellular secretion; down-regulation of secretion by cell; downregulation of cellular secretion; downregulation of secretion by cell
Parent terms: is a negative regulation of cellular process; is a negative regulation of secretion; is a regulation of secretion by cell
Regulates: negatively regulates secretion by cell
Child terms with annotated genes: negative regulation of extracellular matrix constituent secretion (3); negative regulation of glutamate secretion (1); negative regulation of serotonin secretion (1); negative regulation of catecholamine secretion (5); negative regulation of exocytosis (10); negative regulation of hormone secretion (22); negative regulation of neurotransmitter secretion (2); negative regulation of protein secretion (28)
